Gene set: DBH
Species: Homo sapiens
Database: Harmonizome dataset Pathway Commons Protein-Protein Interactions
Description: dopamine beta-hydroxylase (dopamine beta-monooxygenase). The protein encoded by this gene is an oxidoreductase belonging to the copper type II, ascorbate-dependent monooxygenase family. It is present in the synaptic vesicles of postganglionic sympathetic neurons and converts dopamine to norepinephrine. It exists in both soluble and membrane-bound forms, depending on the absence or presence, respectively, of a signal peptide. [provided by RefSeq, Jul 2008] (NCBI Entrez Gene Database, 1621)
Link: http://www.ncbi.nlm.nih.gov/gene/1621
Set type: interacting protein
Association: protein-protein associations from low-throughput or high-throughput protein-protein interaction data
Measurement: association by data aggregation

Genes (5):
ITSN1, CLN5, SLC18A1, CLN3, PRADC1
